Organism: Mus musculus
Source: Enrichr library KOMP2 Mouse Phenotypes 2022
Set type: genes associated with a phenotype
Resource: https://www.mousephenotype.org/

Genes (99):
- Abcb11 (ATP-binding cassette, sub-family B member 11)
- Aco2 (aconitase 2, mitochondrial)
- Adgrg5 (adhesion G protein-coupled receptor G5)
- Agl (amylo-1,6-glucosidase, 4-alpha-glucanotransferase)
- Alms1 (ALMS1, centrosome and basal body associated)
- Ampd2 (adenosine monophosphate deaminase 2)
- Ankhd1 (ankyrin repeat and KH domain containing 1)
- Ap4e1 (adaptor-related protein complex AP-4, epsilon 1)
- Aqp1 (aquaporin 1)
- Arhgap30 (Rho GTPase activating protein 30)
- Arhgef18 (Rho/Rac guanine nucleotide exchange factor 18)
- Bach2 (BTB and CNC homology, basic leucine zipper transcription factor 2)
- Barx2 (BarH-like homeobox 2)
- Cadps2 (Ca2+-dependent activator protein for secretion 2)
- Cant1 (calcium activated nucleotidase 1)
- Capn12 (calpain 12)
- Cbx6 (chromobox 6)
- Ccpg1 (cell cycle progression 1)
- Ceacam3 (CEA cell adhesion molecule 3)
- Chaf1b (chromatin assembly factor 1, subunit B)
- Chic2 (cysteine-rich hydrophobic domain 2)
- Cibar1 (CBY1 interacting BAR domain containing 1)
- Cog6 (component of oligomeric golgi complex 6)
- Col4a5 (collagen, type IV, alpha 5)
- Cyb561 (cytochrome b-561)
- Daam1 (dishevelled associated activator of morphogenesis 1)
- Daam2 (dishevelled associated activator of morphogenesis 2)
- Cit (citron)
- Dnaaf19 (dynein axonemal assembly factor 19)
- Elovl6 (ELOVL fatty acid elongase 6)
- Emcn (endomucin)
- Epg5 (ectopic P-granules 5 autophagy tethering factor)
- Erlin2 (ER lipid raft associated 2)
- Fgf22 (fibroblast growth factor 22)
- Gatm (glycine amidinotransferase (L-arginine:glycine amidinotransferase))
- Gja8 (gap junction protein, alpha 8)
- Glra2 (glycine receptor, alpha 2 subunit)
- Glt8d2 (glycosyltransferase 8 domain containing 2)
- Gnao1 (guanine nucleotide binding protein, alpha O)
- Gosr2 (golgi SNAP receptor complex member 2)
- Grhl3 (grainyhead like transcription factor 3)
- Gria1 (glutamate receptor, ionotropic, AMPA1 (alpha 1))
- Herc1 (HECT and RLD domain containing E3 ubiquitin protein ligase family member 1)
- Ide (insulin degrading enzyme)
- Ifnar1 (interferon (alpha and beta) receptor 1)
- Ints9 (integrator complex subunit 9)
- Itch (itchy, E3 ubiquitin protein ligase)
- Itsn1 (intersectin 1 (SH3 domain protein 1A))
- Jmjd7 (jumonji domain containing 7)
- Kcnv2 (potassium channel, subfamily V, member 2)
- Kmt2d (lysine (K)-specific methyltransferase 2D)
- Lepr (leptin receptor)
- Lrba (LPS-responsive beige-like anchor)
- Man2a1 (mannosidase 2, alpha 1)
- Mecom (MDS1 and EVI1 complex locus)
- Mllt3 (myeloid/lymphoid or mixed-lineage leukemia; translocated to, 3)
- Mphosph9 (M-phase phosphoprotein 9)
- Mtmr14 (myotubularin related protein 14)
- Ncaph2 (non-SMC condensin II complex, subunit H2)
- Ncf4 (neutrophil cytosolic factor 4)
- Neto2 (neuropilin (NRP) and tolloid (TLL)-like 2)
- Nrxn1 (neurexin I)
- Pak2 (p21 (RAC1) activated kinase 2)
- Pax5 (paired box 5)
- Pcsk2 (proprotein convertase subtilisin/kexin type 2)
- Pcsk9 (proprotein convertase subtilisin/kexin type 9)
- Pdzd8 (PDZ domain containing 8)
- Pfn1 (profilin 1)
- Prdm4 (PR domain containing 4)
- Prrt2 (proline-rich transmembrane protein 2)
- Rap1gap (Rap1 GTPase-activating protein)
- Rbpjl (recombination signal binding protein for immunoglobulin kappa J region-like)
- Retreg3 (reticulophagy regulator family member 3)
- Rnf145 (ring finger protein 145)
- Rnf157 (ring finger protein 157)
- Scn4a (sodium channel, voltage-gated, type IV, alpha)
- Shmt1 (serine hydroxymethyltransferase 1 (soluble))
- Sidt2 (SID1 transmembrane family, member 2)
- Sik3 (SIK family kinase 3)
- Slc12a1 (solute carrier family 12, member 1)
- Slc16a2 (solute carrier family 16 (monocarboxylic acid transporters), member 2)
- Slc25a10 (solute carrier family 25 (mitochondrial carrier, dicarboxylate transporter), member 10)
- Slc29a3 (solute carrier family 29 (nucleoside transporters), member 3)
- Sms (spermine synthase)
- Snca (synuclein, alpha)
- Snx14 (sorting nexin 14)
- Susd6 (sushi domain containing 6)
- Tbc1d22a (TBC1 domain family, member 22a)
- Tmem127 (transmembrane protein 127)
- Tmprss15 (transmembrane protease, serine 15)
- Tram2 (translocating chain-associating membrane protein 2)
- Twf1 (twinfilin actin binding protein 1)
- Ube2j1 (ubiquitin-conjugating enzyme E2J 1)
- Ufl1 (UFM1 specific ligase 1)
- Usp12 (ubiquitin specific peptidase 12)
- Vps13c (vacuolar protein sorting 13C)
- Wfdc2 (WAP four-disulfide core domain 2)
- Wtap (WT1 associating protein)
- Zmym4 (zinc finger, MYM-type 4)

Gene set: Increased Circulating Amylase Level (MP:0008806)
